Phenotype: resistance to chemicals: increased (chlorpromazine)
Species: Saccharomyces cerevisiae S288C
Database: Saccharomyces Genome Database phenotype annotations
Parent terms: is a resistance to chemicals: increased

Genes whose perturbation gives this phenotype (7):
- MSA1 (Msa1p): null, classical genetics, increased tolerance to treatment with chlorpromazine at 30 μM, the MIC99 in liquid media PMID:28087837; null, systematic mutation set, increased tolerance to treatment with chlorpromazine at a concentration of 180 μM, just below the MI PMID:28087837
- RGT1 (Rgt1p): null, classical genetics, increased tolerance to treatment with chlorpromazine at 30 μM, the MIC99 in liquid media PMID:28087837; null, systematic mutation set, increased tolerance to treatment with chlorpromazine at a concentration of 180 μM, just below the MI PMID:28087837
- HOS2 (histone deacetylase HOS2): null, classical genetics, increased tolerance to treatment with chlorpromazine at 30 μM, the MIC99 in liquid media PMID:28087837; null, systematic mutation set, increased tolerance to treatment with chlorpromazine at a concentration of 180 μM, just below the MI PMID:28087837
- PGD1 (Pgd1p): null, classical genetics, increased tolerance to treatment with chlorpromazine at 30 μM, the MIC99 in liquid media PMID:28087837; null, systematic mutation set, increased tolerance to treatment with chlorpromazine at a concentration of 180 μM, just below the MI PMID:28087837
- RPD3 (histone deacetylase RPD3): null, classical genetics, increased tolerance to treatment with chlorpromazine at 30 μM, the MIC99 in liquid media PMID:28087837; null, systematic mutation set, increased tolerance to treatment with chlorpromazine at a concentration of 180 μM, just below the MI PMID:28087837
- PUT3 (Put3p): null, classical genetics, increased tolerance to treatment with chlorpromazine at 30 μM, the MIC99 in liquid media PMID:28087837; null, systematic mutation set, increased tolerance to treatment with chlorpromazine at a concentration of 180 μM, just below the MI PMID:28087837
- FPR4 (peptidylprolyl isomerase FPR4): null, classical genetics, increased tolerance to treatment with chlorpromazine at 30 μM, the MIC99 in liquid media PMID:28087837; null, systematic mutation set, increased tolerance to treatment with chlorpromazine at a concentration of 180 μM, just below the MI PMID:28087837
